# glucosylceramide metabolic process

Organism: Bos taurus
Source: Gene Ontology annotations
Aspect: biological process
Evidence codes: IEA electronic annotation

The chemical reactions and pathways involving glucosylceramides, any compound formed by the replacement of the glycosidic hydroxyl group of a cyclic form of glucose by a ceramide group. They are neutral glycolipids containing equimolar amounts of fatty acid, glucose, and sphingosine or a sphingosine derivative.

Genes annotated directly (2):
- B3GALT1 (beta-1,3-galactosyltransferase 1): involved in, IEA
- B4GALT3 (beta-1,4-galactosyltransferase 3): involved in, IEA

Further genes annotated to more specific terms (3):
- FA2H (fatty acid 2-hydroxylase)
- GBA2 (glucosylceramidase beta 2)
- GBA1 (glucosylceramidase beta 1)

Identifier: GO:0006678
Synonyms: glucosylceramide metabolism
Parent terms: is a glycosylceramide metabolic process
Child terms with annotated genes: glucosylceramide biosynthetic process (1); glucosylceramide catabolic process (2)
